Organism: Homo sapiens
Source: Enrichr library PFOCR Pathways 2023
Set type: genes read from a pathway figure of a published paper
Resource: https://pfocr.wikipathways.org/

Genes (16):
APC, BCL2L1, BRAF, CASP9, CD44, GSK3B, HNRNPA1, KRAS, MTOR, PKM, PTBP1, RAC1, SRSF1, SRSF2, SRSF3, SRSF7

Gene list: PMC5793162 F1
Study: PMC5793162
